Organism: Mus musculus
Source: miEAA, GO Annotations indirect mature

microRNAs (8):
- mmu-miR-24-3p
- mmu-miR-466q
- mmu-miR-532-5p
- mmu-miR-467f
- mmu-miR-466i-3p
- mmu-miR-669c-3p
- mmu-miR-466f-3p
- mmu-miR-879-3p

microRNA set: calmodulin-activated 3',5'-cyclic-GMP phosphodiesterase activity (GO:0048101)
